# synaptic vesicle recycling

Organism: Drosophila melanogaster
Source: Gene Ontology annotations
Aspect: biological process
Evidence codes: IBA biological aspect of ancestor; IMP mutant phenotype

The trafficking of synaptic vesicles from the pre-synaptic membrane so the vesicle can dock and prime for another round of exocytosis and neurotransmitter release. Recycling occurs after synaptic vesicle exocytosis, and is necessary to replenish presynaptic vesicle pools, sustain transmitter release and preserve the structural integrity of the presynaptic membrane. Recycling can occur following transient fusion with the presynaptic membrane (kiss and run), or via endocytosis of presynaptic membrane.

Genes annotated directly (2):
- Git (G protein-coupled receptor kinase interacting ArfGAP): involved in, IMP PMID:24882013; IBA
- shi (shibire): involved in, IMP PMID:24662566

Further genes annotated to more specific terms (37):
AP-2alpha, Arf1, Arf4, Arf6, Arl1, Arl2, BicD, Blos1, CASK, Dab, Dap160, Dysb, EndoA, Eps-15, fwe, g, lap, Lrrk, Nlg1, Nlg2, Nlg3, Nlg4, Nrx-1, Pldn, Rab11,
Rab5, sky, spin, stj, stmA, stnA, stnB, Synj, Syt1, tweek, twf, Vps35

Identifier: GO:0036465
Parent terms: is a transport; is a establishment of localization in cell; part of synaptic vesicle cycle
Child terms with annotated genes: synaptic vesicle recycling via endosome (12); synaptic vesicle endocytosis (33)
